testicular lymphoma
Drosophila melanogaster, Alliance of Genome Resources disease annotations

Identifier: DOID:12253
Synonyms: lymphoma of the testis; malignant lymphoma of testis
Parent terms: is a lymphoma; is a testicular cancer
Evidence codes: IEA electronic annotation

Associated genes (1):
- Myd88 (Myd88): implicated via orthology, IEA based on MYD88 (Hsa)
